Organism: Canis lupus familiaris
Source: Gene Ontology annotations
Aspect: molecular function
Evidence codes: IBA biological aspect of ancestor; IEA electronic annotation

Genes annotated directly (1):
- AGMAT (agmatinase (putative)): enables, IEA; IBA

GO term: guanidinopropionase activity
Catalysis of the reaction: 3-guanidinopropanoate + H2O = beta-alanine + urea.
Identifier: GO:0047972
Parent terms: is a hydrolase activity, acting on carbon-nitrogen (but not peptide) bonds, in linear amidines
